Organism: Homo sapiens
Source: Harmonizome dataset GAD Gene-Disease Associations
Set type: disease
Association: gene-disease associations curated from genetic association studies
Measurement: genetic association by data aggregation from genome-wide association and other genetic association studies

Genes (9):
APOE, CYP1B1, HSPA1L, LOXL1, MTHFR, NOS3, NTF4, VAV2, VAV3

Gene list: glaucoma, angle-closure; glaucoma, open-angle
disease cluster belonging to disease group vision (Genetic Association Database)
